Organism: Homo sapiens
Source: Harmonizome dataset GO Cellular Component Annotations 2025
Set type: cellular component
Association: gene-cellular component associations from curated gene annotations
Measurement: association by literature curation

Genes (30):
KCNB1, ATP2B4, APP, GABRG3, THY1, GABRG2, MPP2, KCNC1, GABRA6, GABRA2, SHISA8, KCNC3, GABRA3, GPER1, LAMP5, GABRE, INSR, KCNC4, AKAP5, SHISA9, GRIA1, KCNC2, SHISA7, SGCE, GABRA4,
DAGLA, GABRA1, GABRG1, SHISA6, GABRA5

Set: dendrite membrane
The portion of the plasma membrane surrounding a dendrite. (Gene Ontology, GO_0032590)
Link: http://amigo.geneontology.org/amigo/term/GO:0032590
